Relations of Homo sapiens ZNF182 in curated interaction databases, through Pathway Commons

ZNF182 interacts with ESR1 (BioGRID) [PMID 26389696]; SLC9A8 (BioGRID) [PMID 33961781]; TRIM54 (IntAct/BioGRID) [PMID 31391242].